ENPIROLINE
Homo sapiens, DGIdb

Targets (5):
- ATXN2 (ataxin 2): DTC
- ATM (ATM serine/threonine kinase): DTC
- GMNN (geminin DNA replication inhibitor): DTC
- SMAD3 (SMAD family member 3): DTC
- PAX8 (paired box 8): DTC
